GO term: extracellular matrix organization
Species: Dictyostelium discoideum
Database: Gene Ontology annotations
Description: A process that is carried out at the cellular level which results in the assembly, arrangement of constituent parts, or disassembly of an extracellular matrix.
Identifier: GO:0030198
Synonyms: extracellular matrix organisation
Parent terms: is a extracellular structure organization; is a external encapsulating structure organization
Aspect: biological process
Evidence codes: IBA biological aspect of ancestor; IDA direct assay; TAS traceable author statement

Genes annotated directly (4):
- ecmA (extracellular matrix protein ST430): acts upstream of or within, TAS PMID:8016318
- ecmB (extracellular matrix protein ST310): acts upstream of or within, TAS PMID:8016318
- ecmC (cellulose-binding domain-containing protein): involved in, IDA PMID:7729573; IBA
- ecmD (cellulose-binding domain-containing protein): involved in, IDA PMID:7729573; IBA

Genes annotated directly: involved in, IBA (38):
- celB (cellulase 270-11)
- DDB_G0268106 (hypothetical protein)
- DDB_G0268756 (hypothetical protein)
- DDB_G0277191 (cellulose-binding domain-containing protein)
- DDB_G0277355 (hypothetical protein)
- DDB_G0278399 (hypothetical protein)
- DDB_G0278421 (hypothetical protein)
- DDB_G0278423 (hypothetical protein)
- DDB_G0278437 (hypothetical protein)
- DDB_G0278439 (hypothetical protein)
- DDB_G0278519 (hypothetical protein)
- DDB_G0278537 (hypothetical protein)
- DDB_G0278553 (hypothetical protein)
- DDB_G0278557 (hypothetical protein)
- DDB_G0278559 (hypothetical protein)
- DDB_G0278561 (hypothetical protein)
- DDB_G0278565 (hypothetical protein)
- DDB_G0278707 (hypothetical protein)
- DDB_G0280277 (hypothetical protein)
- DDB_G0281233 (cellulose-binding domain-containing protein)
- DDB_G0282255 (CMP/dCMP deaminase, zinc-binding domain-containing protein)
- DDB_G0282589 (hypothetical protein)
- DDB_G0284287 (hypothetical protein)
- DDB_G0284303 (cellulose-binding domain-containing protein)
- DDB_G0286373 (hypothetical protein)
- DDB_G0286649 (hypothetical protein)
- DDB_G0287821 (cellulose-binding domain-containing protein)
- DDB_G0289363 (hypothetical protein)
- DDB_G0290309 (hypothetical protein)
- DDB_G0292054 (hypothetical protein)
- DDB_G0292080 (hypothetical protein)
- DDB_G0292096 (hypothetical protein)
- DDB_G0292634 (hypothetical protein)
- DDB_G0293046 (hypothetical protein)
- ecmK (cellulose-binding domain-containing protein)
- ecmL (cellulose-binding domain-containing protein)
- staA (cellulose-binding domain-containing protein)
- staB (cellulose-binding domain-containing protein)
